Organism: Caenorhabditis elegans
Source: Alliance of Genome Resources disease annotations
Evidence codes: IEA electronic annotation

Associated genes (1):
- pigc-1 (Phosphatidylinositol N-acetylglucosaminyltransferase subunit C): implicated via orthology, IEA based on PIGC (Hsa)

Disease: glycosylphosphatidylinositol biosynthesis defect 16
An autosomal recessive intellectual developmental disorder that has material basis in homozygous or compound heterozygous mutation in the PIGC gene on chromosome 1q23.
Identifier: DOID:0081223
Synonyms: intellectual developmental disorder, autosomal recessive 62; mental retardation, autosomal recessive 62; MRT62
Parent terms: is a autosomal recessive intellectual developmental disorder; is a Glycosylphosphatidylinositol Deficiency
